microRNA set: rRNA cytidine N-acetyltransferase activity (GO:1990883)
Species: Homo sapiens
Database: miEAA, GO Annotations indirect mature

microRNAs (23):
hsa-miR-4667-5p, hsa-miR-939-5p, hsa-miR-149-5p, hsa-miR-6504-5p, hsa-miR-375-3p, hsa-miR-3064-5p, hsa-miR-759, hsa-miR-6763-5p, hsa-miR-4700-5p, hsa-miR-320e, hsa-miR-510-5p, hsa-miR-5000-5p, hsa-miR-5580-5p, hsa-miR-3150a-3p, hsa-miR-6825-5p, hsa-miR-589-3p, hsa-miR-4718, hsa-miR-512-5p, hsa-miR-4687-3p, hsa-miR-7974, hsa-miR-3175, hsa-miR-8089, hsa-miR-1343-5p
